# protein-glutamine N-methyltransferase activity

Organism: Gallus gallus
Source: Gene Ontology annotations
Aspect: molecular function
Evidence codes: IBA biological aspect of ancestor; IEA electronic annotation

Catalysis of the reaction: L-glutaminyl-[protein] + S-adenosyl-L-methionine = N(5)-methyl-L-glutaminyl-[protein] + S-adenosyl-L-homocysteine + H+.

Genes annotated directly (2):
- HEMK1 (HemK methyltransferase family member 1): enables, IBA
- N6AMT1 (N-6 adenine-specific DNA methyltransferase 1 (putative)): enables, IEA

Identifier: GO:0036009
Synonyms: protein glutamine N-methylase activity; protein glutamine N-methyltransferase activity
Parent terms: is a N-methyltransferase activity; is a protein methyltransferase activity; is a S-adenosylmethionine-dependent methyltransferase activity
Child terms with annotated genes: peptide chain release factor N(5)-glutamine methyltransferase activity (1)
